Organism: Homo sapiens
Source: Enrichr library Jensen COMPARTMENTS
Set type: proteins located in a subcellular compartment
Resource: http://compartments.jensenlab.org/

Genes (91):
ABCD1 ABCD2 ABCD3 ABCD4 ACAA1 ACBD5 ACOT4 ACOT6 ACOT8 ACOX1 ACOX2 ACOX3 ACOXL ACSL1 ACSL3 ACSL4 ACSL6 AGPS ALDH3A2 AMACR ARF1 ATAD1 BAAT CAT CNOT1
CRAT CROT CRYM DAO DDO DECR2 DHRS4 ECI2 EHHADH FABP1 FAR1 FAR2 FIS1 FNDC5 GNPAT GRHPR HACL1 HAO1 HAO2 HMGCR HSD17B4 IDE IDH1 IMPDH2 LONP2
MAP2K2 MAVS MGST1 MLYCD MPV17L NUDT12 NUDT19 NUDT7 PAOX PECR PEX1 PEX10 PEX11A PEX11B PEX11G PEX12 PEX13 PEX14 PEX16 PEX19 PEX2 PEX26 PEX3 PEX5 PEX5L
PEX6 PEX7 PHYH PIPOX PNPLA8 POMC PRDX5 PXMP2 PXMP4 RAB8B SCP2 SLC25A17 SLC27A2 SYT7 TMEM35A TTC1

Gene set: Microbody part
